Organism: Mus musculus
Source: Gene Ontology annotations
Aspect: biological process
Evidence codes: IMP mutant phenotype

Genes annotated directly (5):
- Isl1 (ISL1 transcription factor, LIM/homeodomain): involved in, IMP PMID:18849985
- Pmp22 (peripheral myelin protein 22): acts upstream of or within, IMP PMID:12359155; IMP PMID:25014022
- Tbce (tubulin-specific chaperone E): acts upstream of or within, IMP PMID:7472523
- Slc25a46 (solute carrier family 25, member 46): acts upstream of or within, IMP PMID:28934388
- Nefh (neurofilament, heavy polypeptide): acts upstream of or within, IMP (occurs in peripheral nervous system neuron; occurs in phrenic nerve) PMID:20633607; IMP (occurs in peripheral nervous system neuron; occurs in sciatic nerve) PMID:20633607

GO term: peripheral nervous system neuron axonogenesis
Generation of a long process from a neuron whose cell body resides in the peripheral nervous system. The axon carries action potential from the cell body towards target cells.
Identifier: GO:0048936
Parent terms: is a axonogenesis; part of peripheral nervous system neuron development
